Organism: Homo sapiens
Source: Harmonizome dataset HMDB Metabolites of Enzymes
Set type: metabolite
Association: protein-metabolite associations by manual literature curation
Measurement: association by literature curation

Genes (34):
LIPG, DGAT1, APOC3, CPT1B, MOGAT3, APOA4, APOE, CEL, MOGAT2, SLC27A1, MOGAT1, APOA5, CETP, CPT2, DGAT2, CPT1A, CD36, PNLIP, P4HB, PLB1, CES1, PNPLA4, PNLIPRP1, PNLIPRP2, MGLL,
LIPE, MTTP, APOB, LIPA, PNPLA3, LPL, LIPF, LIPC, APOA1

Set: TG(22:0/18:3(9Z,12Z,15Z)/18:2(9Z,12Z))
Link: http://www.hmdb.ca/metabolites/HMDB46841
